# negative regulation of T-helper cell differentiation

Organism: Homo sapiens
Source: Harmonizome dataset GO Biological Process Annotations 2023
Set type: biological process
Association: gene-biological process associations from curated gene annotations
Measurement: association by literature curation

Any process that stops, prevents, or reduces the frequency, rate or extent of T-helper cell differentiation. (Gene Ontology, GO_0045623)

Genes (11):
- IL4 (interleukin 4)
- TNFSF4 (TNF superfamily member 4)
- SOCS5 (suppressor of cytokine signaling 5)
- RC3H1 (ring finger and CCCH-type domains 1)
- FOXP3 (forkhead box P3)
- ZC3H12A (zinc finger CCCH-type containing 12A)
- JAK3 (Janus kinase 3)
- SMAD7 (SMAD family member 7)
- ANXA1 (annexin A1)
- TBX21 (T-box transcription factor 21)
- RC3H2 (ring finger and CCCH-type domains 2)

Link: http://amigo.geneontology.org/amigo/term/GO_0045623
